# abnormality of the talus

Organism: Homo sapiens
Source: Harmonizome dataset HPO Gene-Disease Associations
Set type: phenotype
Association: gene-phenotype associations by mapping disease genes to disease phenotypes
Measurement: association by data aggregation

An abnormality of the talus. (Human Phenotype Ontology, HP_0008365)

Genes (51):
PEX1, WDR11, PHGDH, HESX1, ERCC2, TACR3, FGF8, SETBP1, FLNA, OBSL1, MYBPC1, HOXD10, LMNA, DUSP6, SLC2A10, HS6ST1, ARID1B, FLRT3, MYH3, VIPAS39, SPRY4, NSMF, IL17RD, ERCC1, KISS1R,
PROK2, ZMPSTE24, DOK7, PROKR2, POR, EMG1, SOX10, FGF17, TNNT3, RAPSN, TPM2, CCDC8, PHEX, SEMA3A, WRN, CHD7, TNNI2, FAM111A, CUL7, FGFR2, FGFR1, ANOS1, VPS33B, ERCC6, CHRNG,
FEZF1

Link: http://compbio.charite.de/hpoweb/showterm?id=HP:0008365
